PTPRD
Homo sapiens, Harmonizome dataset Pathway Commons Protein-Protein Interactions

protein tyrosine phosphatase, receptor type, D. The protein encoded by this gene is a member of the protein tyrosine phosphatase (PTP) family. PTPs are known to be signaling molecules that regulate a variety of cellular processes including cell growth, differentiation, mitotic cycle, and oncogenic transformation. This PTP contains an extracellular region, a single transmembrane segment and two tandem intracytoplasmic catalytic domains, and thus represents a receptor-type PTP. The extracellular region of this protein is composed of three Ig-like and eight fibronectin type III-like domains. Studies of the similar genes in chicken and fly suggest the role of this PTP is in promoting neurite growth, and regulating neurons axon guidance. Multiple alternatively spliced transcript variants of this gene have been reported. A related pseudogene has been identified on chromosome 5. [provided by RefSeq, Jan 2010] (NCBI Entrez Gene Database, 5789)

Link: http://www.ncbi.nlm.nih.gov/gene/5789
Set type: interacting protein
Association: protein-protein associations from low-throughput or high-throughput protein-protein interaction data
Measurement: association by data aggregation

Genes (66):
H1-10, SLC7A5, PHLDA1, SUSD1, PPFIA2, AP2B1, MDM2, PTPRE, HNRNPH1, AHNAK, AP2S1, UBC, BAIAP2, GSTT1, CANX, HSPA8, CTNNB1, CTNNA1, HSPA5, PTPRF, RPS26P11, SPRR1A, ATP5F1A, SFN, HSPA2,
SLC3A2, RPL17, DBR1, ITGB4, MET, CSTA, PTPRA, AP2A1, RBM25, H2AC1, PTPRS, ANO5, NELL1, RPS15, ATP2A2, HSPA9, AP2A2, VPS13A, HLA-A, ERBB2, PPFIA1, SERAC1, AP2M1, ANXA1, APOB,
CTNND1, COL17A1, PPFIA3, CTNNA2, SGPL1, EGFR, MTSS1, AP1B1, CDH1, YTHDF1, SFPQ, SERPINB4, XRN2, ARMC8, ATP2B4, HSPB1
